GO term: monounsaturated fatty acid biosynthetic process
Species: Gallus gallus
Database: Gene Ontology annotations
Description: The chemical reactions and pathways resulting in the formation of monounsaturated fatty acid.
Identifier: GO:1903966
Synonyms: monounsaturated fatty acid anabolism; monounsaturated fatty acid biosynthesis; monounsaturated fatty acid formation; monounsaturated fatty acid synthesis
Parent terms: is a fatty acid biosynthetic process
Aspect: biological process
Evidence codes: IBA biological aspect of ancestor

Genes annotated directly (1):
- SCD (stearoyl-CoA desaturase): involved in, IBA
